Organism: Bos taurus
Source: Gene Ontology annotations
Aspect: molecular function
Evidence codes: IEA electronic annotation; ISS sequence or structural similarity

Genes annotated directly (2):
- SIRT4 (sirtuin 4): enables, IEA; ISS
- SIRT7 (sirtuin 7): enables, IEA; ISS

Genes annotated directly: enables, IEA (5):
SIRT5, SIRT3, SIRT1, SIRT2, SIRT6

GO term: NAD-dependent protein lysine deacetylase activity
Catalysis of the reaction: N(6)-acetyl-L-lysyl-[protein] + NAD+ + H2O = L-lysyl-[protein] + 2''-O-acetyl-ADP-D-ribose + nicotinamide. This reaction transfers an acetyl group from a protein to NAD, producing nicotinamide.
Identifier: GO:0034979
Synonyms: NAD(+)-dependent protein deacetylase
Parent terms: is a NAD-dependent protein lysine deacylase activity
Child terms with annotated genes: histone deacetylase activity, NAD-dependent (6); NAD-dependent protein lysine delactylase activity (2)
